Organism: Homo sapiens
Source: Enrichr library PFOCR Pathways 2023
Set type: genes read from a pathway figure of a published paper
Resource: https://pfocr.wikipathways.org/

Genes (13):
- CCL5 (C-C motif chemokine ligand 5)
- CCL17 (C-C motif chemokine ligand 17)
- MYD88 (MYD88 innate immune signal transduction adaptor)
- OSMR (oncostatin M receptor)
- CCL3 (C-C motif chemokine ligand 3)
- CCL24 (C-C motif chemokine ligand 24)
- CCL12
- IRAK4 (interleukin 1 receptor associated kinase 4)
- CCL2 (C-C motif chemokine ligand 2)
- CXCL2 (C-X-C motif chemokine ligand 2)
- IL33 (interleukin 33)
- CXCL1 (C-X-C motif chemokine ligand 1)
- TNF (tumor necrosis factor)

Gene list: PMC5866851 F2
Study: PMC5866851
